Disease: lactic acidosis
Species: Saccharomyces cerevisiae S288C
Database: Alliance of Genome Resources disease annotations
Description: A metabolic acidosis characterized by buildup of lactate.
Identifier: DOID:3650
Parent terms: is a metabolic acidosis
Child terms with annotated genes: mitochondrial DNA depletion syndrome 9 (1); mitochondrial pyruvate carrier deficiency (1); GRACILE syndrome (1); combined oxidative phosphorylation deficiency 2 (1); Congenital Infantile Lactic Acidosis (1)
Evidence codes: IEA electronic annotation; IMP mutant phenotype; ISS sequence or structural similarity

Associated genes (6):
- GPH1 (glycogen phosphorylase): implicated via orthology, IEA based on PYGL (Hsa), Pygl (Rno)
- ISU1 (iron-binding protein ISU1): implicated via orthology, IEA based on ISCU (Hsa)
- ISU2 (putative iron-binding protein ISU2): implicated via orthology, IEA based on ISCU (Hsa)
- MZM1 (Mzm1p): implicated, IMP PMID:24014394; ISS based on LYRM7 (Hsa) PMID:24014394
- PET9 (ADP/ATP carrier protein PET9): implicated, ISS based on SLC25A4 (Hsa) PMID:29688796
- TRM5 (tRNA (guanine) methyltransferase): implicated, IMP PMID:26189817; ISS based on TRMT5 (Hsa) PMID:26189817

Further genes annotated to more specific terms (5):
- BCS1 (bifunctional AAA family ATPase chaperone/translocase BCS1)
- LPD1 (dihydrolipoyl dehydrogenase)
- LSC1 (succinate--CoA ligase (GDP-forming) subunit alpha)
- MPC1 (pyruvate transporter MPC1)
- MRPS16 (mitochondrial 37S ribosomal protein bS16m MRPS16)
